Organism: Rattus norvegicus
Source: Gene Ontology annotations
Aspect: molecular function
Evidence codes: IBA biological aspect of ancestor; IEA electronic annotation; ISO sequence orthology

Genes annotated directly (1):
- Oprm1: enables, IEA; IBA; ISO

GO term: beta-endorphin receptor activity
Combining with beta-endorphin, and transmitting the signal across the membrane by activating an associated G-protein. Beta-endorphin is a peptide, 31 amino acids long, resulting from processing of the precursor proopiomelanocortin (POMC).
Identifier: GO:0004979
Parent terms: is a melanocortin receptor activity; is a G protein-coupled opioid receptor activity; is a neuropeptide receptor activity
